# brain microvascular endothelial cell line

Organism: Homo sapiens
Source: Harmonizome dataset TISSUES Text-mining Tissue Protein Expression Evidence Scores
Set type: tissue
Association: protein-tissue associations from automated text-mining of biomedical literature
Measurement: association by text-mining

Genes (180):
CLDN5, OCLN, TJP1, B3GALNT1, TMEM207, ENKUR, ST8SIA2, ICAM1, VCAM1, IMP3, STX1A, HAS1, ABCA10, CDH5, RPSA, PTK2, TJP2, ABCB1, CAV1, HSP90B1, MMP9, RAC3, RAC1, CCL2, ABCA6,
STX2, VASP, ABCC1, ABCA5, DYRK3, AKT1, TNF, PLAT, PLB1, CTSA, MMP2, CLDN12, CCR5, ABCA8, PIN4, ARPC2, FN1, MRPS7, TAT, GPS2, APOBEC3A, ARHGEF2, SLC2A1, MAP3K10, PLG,
MYLK3, CTTN, MYL11, TFRC, AIFM1, CXCL12, CCR3, CXCL8, B3GALT4, SLC15A3, CLPB, PTK2B, F11R, NINJ1, SELE, APOBEC3B, FGF16, NSL1, CCL3, PXN, SLC22A4, IL6, SEBOX, MYL12B, RTKN,
CXCL1, PDE2A, GPR4, NOS3, AQP4, FERMT1, BEND3, SLC15A4, TOMM40, LAMA4, SLC4A4, CNR2, CLDN3, ABCA2, TPM4, EPHA2, MARVELD2, EGR1, PINK1, AGER, ABCC5, SRC, ABCG2, ABCC3, IL1B,
CD44, NR1I3, EZR, PAK1, SLC25A16, CARD16, SLC38A1, SLC37A4, A4GALT, MCL1, ITGA4, ABCC4, VEGFA, ARL6IP5, IDO1, CXCL11, KDR, ELAVL1, CYBA, GCH1, HTR2A, CD47, PRKCA, CLDN16, ALB,
PTPRB, CASP3, MYLK, NOX1, CXCL10, SLC25A20, SERPINE1, PDE3B, CCL5, CXCL2, IFNB1, ERVW-1, ABCA3, ABCC6, VAV2, WNT3, MAP3K11, STAT3, CDC42, ZYX, UGCG, SOD2, DECR1, TNFAIP3, SLC1A1,
CLEC4M, TIMP1, NOX4, SLC7A5, PDE4A, ESAM, TIMP2, GPC1, SDC2, PDGFB, ANXA2, SECTM1, SLC29A1, PKIA, NR1I2, ATR, EEA1, HBEGF, C1QB, CD4, TF, ST3GAL1, FABP5, ELL, CNMD,
CD34, FLT1, ICAM3, LDLR, SLC27A1
